Set: dol-P-Man:Man(8)GlcNAc(2)-PP-Dol alpha-1,2-mannosyltransferase activity
Species: Homo sapiens
Database: Harmonizome dataset GO Molecular Function Annotations 2025
Description: Catalysis of the reaction: alpha-D-man-(1->2)-alpha-D-Man-(1->2)-alpha-D-Man-(1->3)-(alpha-D-Man-(1->2)-alpha-D-Man-(1->3)-(alpha-D-Man-(1->6))-alpha-D-Man-(1->6))-beta-D-Man-(1->4)-beta-D-GlcNAc-(1->4)-D-GlcNAc-diphosphodolichol + dolichyl D-mannosyl phosphate = H(+) + alpha-D-Man-(1->2)-alpha-D-Man-(1->2)-alpha-D-Man-(1->3)-[alpha-D-Man-(1->2)-alpha-D-Man-(1->3)-(alpha-D-Man-(1->2)-alpha-D-Man-(1->6))-alpha-D-Man-(1->6)]-beta-D-Man-(1->4)-beta-D-GlcNAc-(1->4)-D-GlcNAc-diphosphodolichol + dolichyl phosphate. (Gene Ontology, GO_0052918)
Link: http://amigo.geneontology.org/amigo/term/GO:0052918
Set type: molecular function
Association: gene-molecular function associations from curated gene annotations
Measurement: association by literature curation

Genes (1):
- ALG9 (ALG9 alpha-1,2-mannosyltransferase)
